Disease: branchiootorenal syndrome 1
Species: Homo sapiens
Database: GenCC gene-disease validity submissions
Identifier: MONDO:0007236

Genes (1):
- EYA1 (EYA transcriptional coactivator and phosphatase 1): strong (autosomal dominant, Labcorp Genetics (formerly Invitae)) PMID:10464653 PMID:10991693; definitive (autosomal dominant, G2P) PMID:5365063 PMID:9020840
